# NFATC4 (nuclear factor of activated T cells 4)

Organism: Homo sapiens
Source: ChEA3 tissue library, circulatory
Content: genes co-expressed with the factor in samples of this tissue

Co-expressed genes (300):
PPM1M, MST1, ARAP1, MAP3K12, LRRC75B, ZBTB22, OSBPL5, P3H3, CBLN3, TMEM129, IFT140, CUL7, CALCOCO1, PLD3, IFT27, B4GAT1, PLXNB1, HTRA1, VILL, LZTS2, CACNB3, KLHL22, PCED1A, MIB2, NUCB1,
RXRB, LEMD2, EVA1B, NISCH, BTBD2, ZNF862, NEK6, ORAI3, CPT1C, INPPL1, GPR153, POLL, CTSF, PBXIP1, PHETA2, LAMB2, LDB1, WBP1, DLG4, MAN2B1, OPRL1, ST6GALNAC6, C16orf86, RP11-949J7.8, CNOT12,
ZNF513, RFNG, NLGN2, IFFO1, TMEM240, MTCL1, NAXD, TMEM42, THRA, MYL5, NACAD, SAXO4, CYBC1, PGLS, PRMT2, ASAP3, ADAMTS10, CALHM2, NAGLU, PHLDA3, NADSYN1, MPI, OS9, SGSM3, SEMA4G,
C14orf93, TTLL1, CDC42EP5, CLIP3, ACAP3, ADAMTS13, KLC4, HCFC1R1, MXD4, ZBTB12, LRRC27, ZDHHC1, ACBD4, RP4-800G7.2, APBB1, SHISA4, HSD11B1L, TEX22, ZNF358, MEGF8, SLC9A3, MYL6B, FZD2, AL513122.1, HYI,
SLC12A4, P4HTM, RCOR2, HEXIM2, TMEM234, TRIOBP, SPPL2B, THTPA, LZTR1, PEX6, STK36, GFOD3P, GPSM1, SCRN2, NATD1, MAPK8IP3, MICALL2, AK1, YPEL3, ACSF2, ZER1, MAN2C1, FOXO4, MZF1, NPEPL1,
FAM193B, SCNN1D, PRKCSH, TBC1D22A, B3GALT4, SLC35E2B, SGSM2, NR1H2, ARSA, DDAH2, BBS1, ZBTB4, ARHGEF2, RP11-100G15.7, FAAP100, WDR24, RGS11, MOGS, CACFD1, FKBP8, H6PD, CTIF, NHLRC4, TYSND1, FBXL9P,
ABHD17A, CRELD1, GPR162, C22orf15, IL17RC, TBC1D2B, SLC39A13, ZBTB7B, PACS2, C1RL, ASPDH, CCS, B3GNT8, ZNF581, DVL2, ZSWIM8, P3H4, P3H1, USP20, CHPF2, COQ8B, CRAT, AP1G2, ANO8, MORN5,
SLC38A10, ALG12, SPAG4, GAA, B4GALT7, SPATA20, FADS3, AP2A1, PCSK4, EVI5L, TRMT2A, TMEM25, RP13-128O4.3, ABHD8, XPC, ZFTRAF1, DNAJC4, NRBP2, CUEDC2, ADM, DNALI1, CHAD, TULP2, CERS1, PLEKHO2,
ENGASE, COMT, CDK5RAP3, VPS39, ZKSCAN4, LHPP, ZNF775, MAP1LC3A, GRK5, NCKAP5L, NLRX1, TRPV4, MUS81, THAP8, VPS9D1, ROBO3, SLC33A2, ANGPTL2, CTB-50L17.10, AC004754.3, CHADL, TMUB2, FAM234A, GPT, YJU2B,
SIRT3, TRIM3, IDUA, ANKRD35, FER1L4, SELENBP1, DXO, SNX33, CYB5D2, CD99L2, YIPF2, FBH1, STX10, TMEM121, SPATA25, VPS26B, NAT9, ZNF629, TUBGCP6, PELI3, BMP1, SSR4P1, FAM131B, PLCD1, FNDC11,
D2HGDH, NECAB3, ZNF446, NYAP1, METTL25B, HSD17B8, DEXI, TMEM91, NFKBIL1, CDIPT, PLEKHG4, GTPBP2, BCKDK, RP11-579D7.8, PPP1R37, PFKL, BOK, MAPK7, YPEL4, NAT14, SLC16A8, SDCBP2, CHD3, RP11-5A19.5, TCIRG1,
FASTK, ERBB2, EXOC7, ZBTB45, PTOV1, NPR2, EEF2, GPR108, DYRK1B, AVPI1, ASMTL, CES2, RAB24, TSPAN9, PLCD3, RHBDF1, CLEC4GP1, RUSF1, AC090958.5, INO80B, MPST, TRO, TBC1D3D, ZNF524, IGFBP4
